Organism: Escherichia coli K-12
Source: Gene Ontology annotations
Aspect: biological process
Evidence codes: IEP expression pattern; IMP mutant phenotype

Genes annotated directly (4):
- cusA: acts upstream of or within, IEP PMID:11283292; IMP PMID:11283292; IMP PMID:11739772; IEP PMID:18419149; 1 more
- cusB: acts upstream of or within, IEP PMID:11283292; IEP PMID:18419149; IMP PMID:18419149
- cusC: acts upstream of or within, IEP PMID:11283292; IEP PMID:18419149; IMP PMID:18419149
- cusF: acts upstream of or within, IEP PMID:11283292; IEP PMID:18419149; IMP PMID:18419149

Further genes annotated to more specific terms (2):
- copA (Cu(+) exporting P-type ATPase;soluble Cu(+) chaperone)
- cusS (sensor histidine kinase CusS)

GO term: response to silver ion
Any process that results in a change in state or activity of a cell or an organism (in terms of movement, secretion, enzyme production, gene expression, etc.) as a result of a silver ion stimulus.
Identifier: GO:0010272
Parent terms: is a response to metal ion
Child terms with annotated genes: cellular response to silver ion (2)
